microRNA set: HDAC10
Species: Homo sapiens
Database: miEAA, NPInter mature

microRNAs (30):
hsa-miR-1197, hsa-miR-129-2-3p, hsa-miR-129-5p, hsa-miR-1306-3p, hsa-miR-130a-3p, hsa-miR-133b, hsa-miR-212-5p, hsa-miR-214-5p, hsa-miR-216a-3p, hsa-miR-23a-3p, hsa-miR-23b-3p, hsa-miR-23c, hsa-miR-29a-5p, hsa-miR-29b-2-5p, hsa-miR-3064-3p, hsa-miR-320b, hsa-miR-320c, hsa-miR-320d, hsa-miR-330-3p, hsa-miR-335-3p, hsa-miR-3681-3p, hsa-miR-370-3p, hsa-miR-376a-3p, hsa-miR-376b-3p, hsa-miR-4429,
hsa-miR-532-3p, hsa-miR-615-3p, hsa-miR-668-3p, hsa-miR-874-3p, hsa-miR-96-5p
